Transcription factor: E2F1 (E2F transcription factor 1)
Species: Homo sapiens
Database: TransmiR v3, literature

Activated microRNAs (30):
- hsa-mir-18a: feedback loop; PMID 17135249, 19066217
- hsa-mir-7: PMID 26961310, 22492316
- hsa-mir-16: PMID 20404092, 27356624
- hsa-mir-452: PMID 25341426
- hsa-mir-888: UMUC-3, ChIP; PMID 31287003
- hsa-mir-19b: PMID 19066217
- hsa-mir-449b: feedback loop; PMID 21857159, 20046097
- hsa-mir-224: feedback loop; PMID 25341426
- hsa-mir-106b: feedback loop; PMID 20404092, 19034270
- hsa-mir-25: PMID 19034270, 26961310
- hsa-mir-16-1: PMID 21454377
- hsa-mir-4496: PMID 26122663
- hsa-mir-203: PMID 25216463
- hsa-mir-19b-1: PMID 17135249
- hsa-mir-92a: PMID 26961310, 19066217
- hsa-mir-449a: feedback loop; PMID 20046097, 21857159
- hsa-mir-17: feedback loop; PMID 19066217, 17135249, 19034270
- hsa-mir-20a: feedback loop; PMID 19066217, 17135249
- hsa-mir-195: PMID 20404092
- hsa-mir-184: PMID 27470638
- hsa-mir-92a-1: 97h;Huh7, Luciferase reporter assay; PMID 32917956, 17135249
- hsa-mir-29a: PMID 27356624
- hsa-mir-449c: PMID 21857159
- hsa-mir-15a: feedback loop; PMID 20404092, 21454377, 27356624
- hsa-mir-16-2: PMID 21454377
- hsa-mir-19a: PMID 17135249, 19066217
- hsa-let-7i: PMID 20404092
- hsa-let-7a: PMID 20404092
- hsa-mir-15b: PMID 20404092, 21454377
- hsa-mir-202: PMID 24337320

Repressed microRNAs (10):
- hsa-mir-107: A172;T98G, ChIP; PMID 34758200
- hsa-mir-1205: HEK-293T, ChIP, Luciferase reporter assay; PMID 31801947
- hsa-mir-23b: PMID 26041881
- hsa-mir-24-1: feedback loop; PMID 26041881
- hsa-mir-372: ACHN, ChIP, Luciferase reporter assay; PMID 30348808
- hsa-mir-373: ACHN, ChIP, Luciferase reporter assay; PMID 30348808
- hsa-mir-375: EC109, ChIP; PMID 34699320
- hsa-mir-519d: feedback loop; PMID 28146423
- hsa-mir-520c: ACHN, ChIP, Luciferase reporter assay; PMID 30348808
- hsa-mir-532: MKN-45, ChIP, Luciferase reporter assay; PMID 35440106

microRNAs reported both ways (2):
- hsa-mir-27b: feedback loop; PMID 26041881, 26961310
- hsa-mir-34c: gastric cancer cells, Luciferase reporter assay; PMID 32089626, 26704889

Regulated microRNAs, direction not stated (8):
- hsa-mir-93: feedback loop; PMID 19034270
- hsa-mir-19b-2: PMID 19034270
- hsa-mir-92a-2: PMID 19034270
- hsa-mir-363: PMID 19034270
- hsa-mir-20b: feedback loop; PMID 19034270
- hsa-mir-223: feedback loop; PMID 20029046
- hsa-mir-106a: feedback loop; PMID 19034270
- hsa-mir-18b: PMID 19034270
